microRNA family: miR-874-3p (seed UGCCCUG)
Species: Homo sapiens
Database: TargetScanHuman 8.0
Description: Members: hsa-miR-874-3p CUGCCCUGGCCCGAGGGACCGA
Method: default predictions from seed matches in 3' UTRs; a lower score predicts stronger repression

Cumulative weighted context++ score -0.4 or lower (35):
PAAF1 MINDY1 BDH1 RAB13 CYB561D1 IGFBPL1 THRA TIMM22 HIF1AN ACTMAP RGS4 COL9A2 PROX2 SLC46A1 UPF3B FAM53C POLD4 HEG1 SLC22A9 CRCP ZDHHC16 MOG AQP3 MSRB3 MXI1
TNNI1 PPP1CA VKORC1 FMR1 OSTM1 USP43 PIGG NEBL SEC22A EGR3

Score from -0.4 to -0.2 (88):
AC104841.2, ADAM19, AJAP1, ASB6, ATF3, ATG16L1, ATP2C1, ATXN1, BCKDHB, BCKDK, BCL2L13, BMF, C17orf107, CDK8, CFAP263, CHP1, CLCN6, CNKSR2, CNTNAP2, CORO1C, CPEB4, CPLX2, DYNLL1, EEF1AKMT3, EIF4EBP1,
ESRRA, FBXO33, FICD, FLJ27365, GDF11, GDPD5, GLDC, GRIP1, HEPN1, HTR2C, IL2RB, ITPRIP, KCNQ1, KDM4A, KLK15, LEP, LMO4, LSM14B, MARCHF9, MBLAC2, MCAM, MMP19, MYRF, NEK8, NR2C2,
NRCAM, NUDT13, PARP14, PAX3, PHLDA3, PIP4P1, PLEKHB2, POU3F2, PPP5C, PRRX1, PTCHD1, PTPN12, RASSF5, RBFOX3, RHOBTB1, SAMD12, SIX5, SLC12A5, SLC25A11, SLC30A8, SLC37A2, SNX24, SORCS1, SSH3, STRN,
SUMO2, SYT15, TAL1, TIMM17B, TOMM20, TP53INP2, TRAPPC14, TRIM9, UNK, USP8, ZBTB6, ZC3HAV1L, ZNRF1

Score weaker than -0.2, or not scored (201):
TMF1 STOML1 GREB1 HSD17B8 PAK3 KCNC3 NUFIP2 RNF43 PCDHA8 NECAB3 MTDH XIAP LSM12 MYO9A WT1 CDK16 SOX12 SLC13A5 AMER1 MED12L SLC31A1 PPP6R2 ZBTB7A HIP1 CDH11
CD248 TENM1 PAX6 DCTN2 EPC1 PACRGL EXOC7 FADS1 BEND4 LRP3 MBD1 THRB SNX33 SMC1A THAP2 SHFL AGO1 SYPL2 EEF2K RASAL2 MOB1B RASGEF1A IMPACT POU2F2 ST3GAL1
CCDC184 MTMR3 PBX1 DOCK3 SETD7 LDB1 PKP3 GGCX PCDHA4 ASB2 IST1 YY1 RLIM DENND2B SNTB2 BCLAF3 VAV3 MICAL2 TUB USP46 PCDHA3 DENND5B VPS18 RASL10B SMG5
PCDHA2 LUZP1 ZCCHC14 GLIS2 FBXO28 PCDHAC1 PANK1 PPM1A ARL4C PPP1R1B BEND6 BACE1 BCAS3 TACC1 SATB2 CYFIP2 LHPP PHKG2 PCYT1B PPP4R3A CACNB2 HNRNPA3 MRRF CDCA7L POLDIP2
NUP58 FZD5 CHD7 SGSM2 HMGCS1 AGO3 RUNX1T1 IDH3G TFAP2B LIG3 SMG1 SIK2 PCDHA7 DHDDS KHNYN RAP2B PCDHA10 PHF21A FRMPD4 GPC6 HAPLN1 CBX7 ZNF618 SNX27 PCDH1
FMNL3 LIPH PCDHA11 RNFT2 DCPS SUPT7L PCDHA5 STX7 HDAC1 SLC11A1 WNT8B DYRK2 EDA2R FGF1 RAD54L2 RNF121 PSD3 LMX1A GNG2 ATG9B PPM1N RGP1 PCDHA9 SRRM4 DSCAML1
BMP2 PSD USP31 ETV5 BEAN1 PCDHA6 MEGF8 CACNA1E PCDHA1 SMUG1 TCF23 SEPHS1 KMT2D EDEM1 MED11 TMEM127 BRMS1L RGS9BP ESR1 CCDC9 AC010327.2 EXTL3 PCDHA12 CLSTN2 GRAMD1B
LMTK2 RNF44 TMEM115 FARP1 TAOK1 HIPK2 DCUN1D3 ATXN7L3 MAP4K2 DCAF10 PTGFRN BCL7A ZDHHC3 DCX AFF3 HOMER2 PCDHAC2 KCNH3 PCDHA13 PRR12 CHKB ELAVL3 FKBP5 PODNL1 KPNA4
ARID5B
